# ESTAZOLAM

Organism: Homo sapiens
Source: DGIdb

Targets (23):
- GABRA6 (gamma-aminobutyric acid type A receptor subunit alpha6): positive modulator; ChEMBL
- TSPO (translocator protein): TTD
- GABRQ (gamma-aminobutyric acid type A receptor subunit theta): positive modulator; ChEMBL
- GABRG1 (gamma-aminobutyric acid type A receptor subunit gamma1): positive modulator; ChEMBL, TEND, TdgClinicalTrial
- GABRA5 (gamma-aminobutyric acid type A receptor subunit alpha5): positive modulator; ChEMBL, TEND, TdgClinicalTrial
- GABRA3 (gamma-aminobutyric acid type A receptor subunit alpha3): positive modulator; ChEMBL, TEND, TdgClinicalTrial
- GABRE (gamma-aminobutyric acid type A receptor subunit epsilon): positive modulator; ChEMBL, TEND, TdgClinicalTrial
- GABRG3 (gamma-aminobutyric acid type A receptor subunit gamma3): positive modulator; ChEMBL, TEND, TdgClinicalTrial
- GABRR1 (gamma-aminobutyric acid type A receptor subunit rho1): TEND, TdgClinicalTrial
- GABRD (gamma-aminobutyric acid type A receptor subunit delta): positive modulator; ChEMBL, TEND, TdgClinicalTrial
- GABRP (gamma-aminobutyric acid type A receptor subunit pi): positive modulator; ChEMBL, TEND, TdgClinicalTrial
- CREBBP (CREB binding lysine acetyltransferase): DTC
- GABRA1 (gamma-aminobutyric acid type A receptor subunit alpha1): positive modulator; ChEMBL, TEND, TdgClinicalTrial
- BRD3 (bromodomain containing 3): DTC
- GABRA4 (gamma-aminobutyric acid type A receptor subunit alpha4): positive modulator; ChEMBL
- GABRR2 (gamma-aminobutyric acid type A receptor subunit rho2): TEND, TdgClinicalTrial
- GABRB3 (gamma-aminobutyric acid type A receptor subunit beta3): positive modulator; ChEMBL, TEND, TdgClinicalTrial
- GABRG2 (gamma-aminobutyric acid type A receptor subunit gamma2): positive modulator; ChEMBL, TEND, TdgClinicalTrial
- GABRR3 (gamma-aminobutyric acid type A receptor subunit rho3): TEND, TdgClinicalTrial
- BRD4 (bromodomain containing 4): DTC
- GABRB2 (gamma-aminobutyric acid type A receptor subunit beta2): positive modulator; ChEMBL, TEND, TdgClinicalTrial
- GABRA2 (gamma-aminobutyric acid type A receptor subunit alpha2): positive modulator; ChEMBL, TEND, TdgClinicalTrial
- GABRB1 (gamma-aminobutyric acid type A receptor subunit beta1): positive modulator; ChEMBL, TEND, TdgClinicalTrial
